Organism: Mus musculus
Source: miEAA, GO Annotations indirect mature

microRNAs (5):
mmu-miR-100-5p mmu-miR-329-3p mmu-miR-362-3p mmu-miR-99a-5p mmu-miR-99b-5p

microRNA set: tendon development (GO:0035989)
